Transcription factor: AHCTF1 (AT-hook containing transcription factor 1)
Species: Homo sapiens
Database: ChEA3 tissue library, other lower GI
Content: genes co-expressed with the factor in samples of this tissue

Co-expressed genes (300):
KLHL11, ICE1, HEATR1, RLIM, TOPBP1, ZFX, TRAPPC11, EIF4G2, TRIP12, KDM6A, DICER1, UBR3, CAMSAP2, ARID2, DYRK1A, FER, ANAPC1, MED13, STAG1, KPNA4, URI1, RAB3GAP2, ZMYM4, CDC73, HBS1L,
WWC2, WAPL, PDS5A, MSH6, USP25, UBA2, SCAF8, EPC2, QSER1, XPO4, SEC24B, MALT1, BLTP3B, LATS1, NUP205, ZZZ3, RLF, RBM12, RC3H1, HECTD1, RFX7, RNF169, CLOCK, DIP2B, IPO11,
BMPR2, SMCHD1, ZNF507, NIN, NF1, NCBP1, OPA1, ATF6, PIK3R4, TPP2, CSDE1, UBR1, RYK, ERCC6, TASOR2, SENP1, ATP7A, WDR36, RELCH, KLHL15, CAND1, UTP25, CUL3, USP37, LNPEP,
RAPGEF2, AQR, NHLRC2, PIK3C2A, SP3, NUP133, LTN1, NCKAP1, DMXL1, WDR7, SNX13, EPRS1, MAP3K7, MEX3C, UBE4A, RAB22A, PRKCI, ZNF148, ZNF644, LRP6, RAPGEF6, ARHGAP5, USP34, CDK13, ACAP2,
TRIP11, SMAD4, CANX, RASA1, RALGAPB, CDC23, AFF4, ITCH, ATG2B, ANKIB1, LIN54, ATE1, TENT2, RANBP2, RBM27, KLHDC10, PLEKHA8, CHM, MIB1, ZFYVE9, ZBED6, FBXL4, MKLN1, SCYL2, RBL1,
RPS6KC1, CHD1, POLR1B, HSPA13, OTULIN, USP24, CLTC, RABEP1, ASH1L, ZNF81, ATF7IP, USP38, BRAF, CPSF2, FBXO30, SKIC3, EXOC2, ZNF134, USP32, ADNP, ZNF451, TPR, RICTOR, MED23, SOS2,
POLA1, FBXO38, PIK3CA, ZDBF2, ZNF518B, ZFP28, REPS1, CCDC6, ZC3H11A, XRCC5, PIK3C3, HACE1, LIN7C, PPIP5K2, STRN, DCLRE1A, TNKS, GMPS, CHML, ANKRD17, TMED8, TRIM37, NAA25, ZNF800, NUP160,
RB1CC1, ZNF780B, ZNF638, MGA, ATF2, KTN1, ZNF780A, SETX, PPP6R3, GPD2, GTF3C3, TRAPPC8, FRS2, UBE3A, SBNO1, ZNF12, RIF1, CDK17, PTPN13, UBA6, SOS1, PAK2, MCMBP, MATR3, ZC3H14,
POGK, STON2, ZFR, PTPN4, MAML2, CEP120, ZYG11B, RALGAPA1, IPO5, DIS3, MRTFB, REST, G3BP1, HIVEP1, CSE1L, PJA2, ARFGEF1, FNIP1, BLTP1, CLASP2, ZNF484, PHF3, ZNF207, ASF1A, CEP192,
PSME4, NFE2L3, STAG2, ZBTB11, NRAS, BBS9, RPRD1A, DNAJC13, OSBPL11, AKAP11, ERBIN, BRWD3, SEC23IP, UBR5, MON2, ATP11C, CD47, TASOR, RNF38, DLG1, SPG11, TOGARAM1, MRPS30, USO1, MSH2,
POU2F1, GEMIN5, RASSF8, ALS2, NIPBL, TRIM33, DARS2, ZNF407, EPG5, COPB2, RNGTT, NCOA3, DYNC2H1, DENND4C, SMARCAD1, BRWD1, HIPK1, CSRNP3, MARCHF7, POLR2B, RC3H2, HNRNPLL, DOP1A, CAPN7, COPB1,
CCNT1, IARS1, NEDD1, BRD10, SETD2, LNPK, CRYBG3, VPS54, N4BP2, PCNX4, TRIM23, TBL1XR1, DNM3, PCM1, GPAM, KIDINS220, SCFD1, SMARCA5, GTF3C4, TNKS2, NUP58, MTRR, TET2, ZNF146, IPO8
